striated muscle myosin thick filament
Bos taurus, Gene Ontology annotations

Bipolar filaments formed of polymers of a muscle-specific myosin II isoform, found in the middle of sarcomeres in myofibrils.

Identifier: GO:0005863
Parent terms: is a myosin filament; is a myofilament; part of sarcomere
Aspect: cellular component
Evidence codes: IEA electronic annotation

Genes annotated directly (1):
- TRIM32 (tripartite motif containing 32): located in, IEA
